membrane lipid biosynthetic process (GO:0046467)
Saccharomyces cerevisiae, YeastEnrichr library GO Biological Process 2018

Set type: genes annotated to a Gene Ontology biological process

Genes (22):
- ARV1 (sterol homeostasis protein ARV1)
- AUR1 (inositol phosphorylceramide synthase)
- CSH1 (mannosylinositol phosphorylceramide synthase catalytic subunit CSH1)
- ELO1 (fatty acid elongase ELO1)
- ELO2 (fatty acid elongase ELO2)
- ELO3 (fatty acid elongase ELO3)
- FLC1 (flavin adenine dinucleotide transporter)
- FLC2 (flavin adenine dinucleotide transporter FLC2)
- FLC3 (putative flavin adenine dinucleotide transporter)
- IFA38 (ketoreductase)
- IPT1 (inositolphosphotransferase)
- LCB1 (serine C-palmitoyltransferase LCB1)
- LCB2 (serine C-palmitoyltransferase LCB2)
- LCB3 (sphinganine kinase LCB3)
- PHS1 (enoyl-CoA hydratase PHS1)
- SKN1 (beta-glucan synthesis-associated protein SKN1)
- SUR1 (mannosylinositol phosphorylceramide synthase catalytic subunit SUR1)
- SUR2 (sphingosine hydroxylase)
- TSC10 (3-dehydrosphinganine reductase)
- TSC11 (TORC2 complex subunit TSC11)
- YOR365C (putative flavin adenine dinucleotide transporter)
- YSR3 (sphinganine kinase YSR3)
